Organism: Homo sapiens
Source: Harmonizome dataset DisGeNET Gene-Disease Associations
Set type: disease
Association: gene-disease associations curated from genetic association studies
Measurement: genetic association by data aggregation from genome-wide association and other genetic association studies

Genes (10):
AVP, MAOA, IL1RN, BDNF, CRH, CRY2, NTRK2, GAP43, SLC6A4, COMT

Set: Dysthymic Disorder
A mood disorder that involves the presence of a low mood almost daily over a span of at least two years. (Human Disease Ontology, DOID_12139)
Link: https://www.disgenet.org/browser/0/1/0/C0013415
